Transcription factor: GABPA (GA binding protein transcription factor subunit alpha)
Species: Homo sapiens
Database: ChEA3 tissue library, all tissues
Content: genes co-expressed with the factor in samples of this tissue

Co-expressed genes (300):
SP3, RNF138, QSER1, SCYL2, CATSPER4, SUZ12, EPB41L5, ABCE1, RP11-340I6.6, SELENOI, ZNF24, EIF4B, SLC4A7, CHML, SRSF10, NUFIP2, ZRANB2, STAM, XPO1, UHMK1, PPP1CC, DYRK1A, CERKL, HEATR1, AHCTF1,
FAR1, UBA2, RELCH, PDS5A, SMARCA5, NUP58, HNRNPU, SPCS3, TTC21B, CFAP97, ZDHHC20, OSBPL8, LBR, CD2AP, NAA50, NUP153, TMPO, TOP2B, PPP4R3A, USP7, CTDSPL2, G3BP1, CCT8, RBM12, WAPL,
BICD1, OPA1, ACTR2, DDX21, IPO7, XRCC5, BACH1, UHRF2, NUP133, CUL5, HELLS, WDR26, TFAM, MED13L, IPO5, GPBP1, USP24, RANBP2, CUL3, ZBTB24, EXO1, OBI1, ANAPC1, LATS1, CCDC117,
PTAR1, TRIP12, MBNL1, DHX15, CAPRIN1, USO1, HNRNPC, PGBD1, C5orf22, SERBP1, ZBTB44, EIF3E, SF3B1, DDX3X, DCP2, HNRNPA1, TAF5, NPM1, LRPPRC, RB1, CSE1L, RBM27, ZNF207, CARNMT1, NUDT21,
ZNF770, PLK4, NDC1, RRN3, U2SURP, FPGT, RMND5A, TM9SF3, BZW1, PCNP, MTPN, RPL4, ADAM10, ANKRD13C, RIOK3, ZKSCAN8, NUP50, MIB1, XRN2, NUP205, DOCK11, MBTD1, RIF1, ZC3H11A, PAPOLA,
CHD1, ZNF75D, PANK3, UBE2D3, PTGES3, OPN4, ZNF845, MEX3C, AMD1, RFC3, TPR, ZNF146, ZFR, COPB1, AGPS, G3BP2, ESCO1, EIF3J, MAPRE1, FAAHP1, POLR2M, TBCEL, RBM26, STK26, TPT1,
NR2C2, ICE1, IPO8, DHX9, CBLL1, SLK, CDC14A, BCLAF1, FAM13B, CYLD, RFX7, POLR2B, TAF2, IPMK, MAP3K2, ARL5A, DDX17, GNA13, RBL2, TNPO1, ATP11B, RNF169, TCEA1, PRKDC, API5,
ETF1, HAUS3, FUBP1, CNOT1, ZFAND6, XPOT, LARP4, DDX20, RBMX, SPTLC1, RESF1, FXR1, ARMC1, ARL5B, GPBP1L1, LYPLA1, PIGN, STAG1, SKP2, DEPDC1, PCNX1, GTF2A1, STT3B, ARHGAP19, PNRC2,
NOC3L, SMCHD1, NIN, WDR82, HNRNPR, TAF4B, ROCK1, ARID2, IARS1, EIF4G2, UBE2G1, ZNF267, RSL24D1, CMPK1, STRN, POLA1, SMC4, TOPBP1, ZMYM1, PRDM10, PABPC1P1, RLIM, FBXO28, PRKAR1A, USP1,
OSGIN2, SLC12A6, DCLRE1A, PTBP3, EEF1A1, RALGAPB, SLC25A36, NCAPG, MOB1A, PELI2, RP11-15J10.1, IMPACT, MORC3, ACTR3, TMX1, PRPF40A, BUB1B, DDX11L8, RRM2B, WDR3, HLTF, EIF1AX, KRR1, HEATR5B, RICTOR,
ZNF518A, SYNCRIP, TRAPPC8, NXT2, EPS15, EEF1G, P2RY1, RPRD1A, SUDS3, RP11-321E2.13, CDK17, MSH2, CGGBP1, CSDE1, KDM3A, FBXL3, PPP6R3, ZMYM4, SP1, LTA4H, MED13, CCDC169-SOHLH2, NAP1L1, RIC1, TASOR2,
YOD1, WDR36, SMAD5, JPH1, EFR3A, ZMPSTE24, PRP4K, KIF11, UBXN2B, RP11-488L18.4, NOL11, RIOK2, HYCC1, TARDBP, YTHDF3, EIF5, VPS13C, RCOR3, CREBZF, FASTKD1, RAD21, MIOS, SCAF8, ASPM, SMC1A
